Transcription factor: ZNF705B (zinc finger protein 705B)
Species: Homo sapiens
Database: ChEA3 tissue library, lymphatic
Content: genes co-expressed with the factor in samples of this tissue

Co-expressed genes (300):
VN1R37P, RP11-166B2.1, MTND6P22, XPO6P1, OR8J2, RP3-364H10.1, RP11-448K10.1, AC004074.4, RP11-566H16.1, FABP5P14, AC009480.4, RP11-471G13.5, IGKV2-36, VN1R64P, VN1R34P, CCDC34P1, RP11-10A2.1, PTMAP1, NBPF25P, RGS7, RP13-395E19.4, AC006466.5, RHOXF2, AC097721.1, FABP7P1,
DRC11L, ATP2A1, CTD-2302A16.2, FAM90A6P, LL22NC03-22A12.9, RBMY2QP, RP11-672F9.1, MFAP1P1, IGLV3-9, LHX2, RP11-341G2.3, RBMY2OP, STARD5, PLEKHG4B, KNOP1, EPB41L4A, MTCYBP12, OR1D3P, AC011998.2, GUSBP8, RP11-1058G23.1, COL6A4P2, RPL12P16, RP11-443B9.1, PRR36,
FAM166AP3, RP4-665N4.4, AC009500.2, CLUHP1, FAM90A26, AC087499.9, SOCS5P1, MTND6P4, CTAGE12P, NOS2P2, OR7E46P, OR7E126P, AC010731.4, OR52B3P, OR10D4P, RP11-498M14.1, MTND2P15, RP11-756G12.1, MTATP6P17, PPP1R9B, TEX44, RBMY2NP, CTC-457E21.10, NCBP2L, GFOD3P,
RP11-159D12.5, OR6C66P, ETDB, OR13Z2P, OR52V1P, BCL9P1, CTC-344H19.6, IMPA1P1, DEFT1P2, AC010642.2, RP11-12A20.11, ENPP7P14, ADPRHL1, CTXN2, ZSWIM9, AC090774.2, FAM236A, RP13-644M16.4, GEMIN8P3, PNPT1P2, HSFY4P, RP11-33E15.1, FTH1P2, CDX4, CTB-161M19.2,
NEB, IQSEC3, PARP4P3, RP1-73A14.1, RP11-552J9.9, KRT128P, CCDC191, HMGN2P38, AC018804.6, MED28P2, PAGE2B, LY6L, OR5E1P, PRB3, IFT38, ZNF629, OR4C2P, NDUFA5P5, CH17-5A7.1, ENPP7P7, PCBP2, RP11-73B2.3, RP11-61D1.3, BRWD1P2, RP11-747H12.3,
RP11-106M3.2, RP11-204M4.2, AC130709.1, RP11-502M1.1, TEN1-CDK3, OR5BT1P, SSPN, BPHL, AC009963.4, NPM1P28, TAF1, BSPH1, TDH, RP11-690I21.3, AC007568.1, NLRP3P1, TMEM139, MTND1P2, RP11-885B4.2, CACNB2, ERCC4, RP4-552O12.1, RHOXF1P1, KCNE2, RP11-1221G12.2,
GKN3P, LTO1, OR6M3P, AC005154.7, PGBD4P3, MAZ, RP11-343C2.7, ZNF154, NBPF5P, CDIPTOSP, OR3A3, LRRC77P, SUZ12P1, AL450992.6, TTC36, RNASE12, HNRNPU, ROCK1, RP1-283E3.4, DUXAP6, RBFA, RP11-200A13.1, UBE2Q2P11, ECEL1P2, XXBAC-B33L19.15,
RP11-167P22.5, RP11-451G4.2, UBE2Q2P6, TRIM56, RP11-345F18.1, RP11-262H14.11, DFFBP1, FAM86FP, MKRN3, PRR13P2, CRAMP1, RP11-15B24.3, OR5AH1P, ANOS1, RP11-248C1.3, RP4-533D7.3, RP11-72I2.1, RP11-141C7.5, ZKSCAN2, AC007272.3, B3GALNT2P1, RP11-461G12.2, ENPP7P2, FDPSP7, RP11-1396O13.1,
BMP8A, LGALS17A, RP11-123K3.4, ARHGEF38, RP11-403F21.4, OR7E156P, DEFA10P, CEP164P1, AC093063.2, RPSAP41, HCG9P5, ZNF512, R3HDM2, RP11-192I24.1, RNASE11, TARDBP, RP11-69A21.2, HMGN2P28, ANOS2P, PPP2R2D, FUT4, KRT8P26, TG, FOXN3, CCL27,
TRPC5OS, WASHC2FP, SLC71A3P, ALG1L2, RPL29P23, SPEM1, GAPT, NFATC3, BCRP5, HCG22, HSFY2, CCDC179, OR7E14P, AC090958.5, ZC3H6, AC092835.2, BMS1P3, ARAFP1, ENPP7P1, NBPF1, CFAP99, BCLAF3, USP9YP14, CCDC33, AC009120.3,
GJB4, TPTE, RPL7P42, MRPS6P2, CASP8AP2, ZNF337, SEC62, ARMH4, PPP1R2B, RP11-303G3.6, ZC3H12B, ZC3H10, CREB1, AC131097.4, RP11-392E22.5, PRIM2, ARIH2, KIZ, JRK, TP53TG3, SAPCD1, PARG, AC129778.2, ANTXRL, CHMP4A,
HAUS5, OR5J1P, ATG101, IDSP1, ADAM7, MYH7, CROCCP3, RP11-706C16.13, TSSK1B, MIPEPP3, PDPK1, FAM238A, CTD-2313N18.7, RPL23AP52, ZNF518A, RP11-58C22.1, LARP7, MT1CP, IQCF5, HRK, CAPN3, ATP6AP1L, BBOF1, DCP1A, RP11-508N22.9
